Organism: Homo sapiens
Source: DSigDB
Evidence: text mining of abstracts

Genes named with it (21):
- IL2 (interleukin 2): PMID 21788973, 21904414, 21174093, 21174093, 25085663, 23736267
- BCL2 (BCL2 apoptosis regulator): PMID 23152056, 23933815, 23226618, 23226618, 23064957, 24667300
- SART3 (spliceosome associated factor 3, U4/U6 recycling protein): PMID 23259392, 23181437, 22044200, 22918923, 22159452, 23087058
- CYP2C8 (cytochrome P450 family 2 subfamily C member 8): PMID 21029630, 24413391, 24047137, 24047137, 21816953, 21816953
- COG3 (component of oligomeric golgi complex 3): PMID 22646766, 23673558, 23181437, 22826788, 23215674, 22646765
- IFNA17 (interferon alpha 17): PMID 23050811, 21418691, 20194853, 20194853, 21463985
- ZHX2 (zinc fingers and homeoboxes 2): PMID 23226618, 22092579, 21905615, 24583796, 24756795
- HBB (hemoglobin subunit beta): PMID 22027908, 20350333, 23710384, 22871336, 22937306, 19935386
- CASP3 (caspase 3): PMID 22223331, 24289596, 20465821, 20445347, 21139044
- MRPL23 (mitochondrial ribosomal protein L23): PMID 23259392, 23306915, 23316667, 22524673, 22524673, 24210882
- NRAS (NRAS proto-oncogene, GTPase): PMID 23673558, 22127285, 23992377, 22092579, 22350184, 24941944
- CASP8 (caspase 8): PMID 20445347, 23359272, 21493591, 21508672, 24035253
- PARP2 (poly(ADP-ribose) polymerase 2): PMID 20445347, 21508672, 20540768, 21139044, 24210882
- MSH2 (mutS homolog 2): PMID 21747120, 21747120, 21809660, 21809660, 21473113, 21473113
- CDT1 (chromatin licensing and DNA replication factor 1): PMID 22410804, 24098529, 22871336, 22871336, 23373092
- CSF3 (colony stimulating factor 3): PMID 20963638, 21740297, 22179493, 24673727, 23597142, 23597142
- LDHA (lactate dehydrogenase A): PMID 21471822, 23989947, 24586605, 24586605, 20180962, 22083257
- VEGFA (vascular endothelial growth factor A): PMID 23217102, 23797801, 20375744, 22778320, 24510251, 22394203
- KIT (KIT proto-oncogene, receptor tyrosine kinase): PMID 20545949, 21235437, 22127285, 23670576, 22350184, 24928310
- MGMT (O-6-methylguanine-DNA methyltransferase): PMID 24284332, 20308330, 21811257, 20541396, 19561552, 21745538
- ABCA1 (ATP binding cassette subfamily A member 1): PMID 21802280, 23992377, 22092579, 23116250, 24938562, 24921944

Compound: dacarbazine
